Organism: Rattus norvegicus
Source: miEAA, GO Annotations indirect mature

microRNAs (1):
- rno-miR-30b-5p

microRNA set: regulation of pathway-restricted SMAD protein phosphorylation (GO:0060393)
